sterol metabolic process (GO:0016125)
Drosophila melanogaster, FlyEnrichr library GO Biological Process GeneRIF

Set type: genes linked to the term through PubMed papers that mention both

Genes (11):
hh tsl prd Gclc spok Nadk1b ouib Alas Acsl trpl EcR
